# Mirt2

Organism: Homo sapiens
Source: LncTarD

Positively regulated targets (1):
- MIR1246 (microRNA 1246): Sepsis, DNA methylation, apoptosis process(-); PMID 33943017

Negatively regulated targets (4):
- miR-34a-5p: Spinal cord injury, sponge, cell injury(-);inflammatory response(-);apoptosis process(-); PMID 31309444
- TNF (tumor necrosis factor): Parkinson's disease, inflammatory response(-);NF-kB signaling pathway(-); PMID 31513985
- miR-101: Parkinson's disease, inflammatory response(-); PMID 31513985
- MIR429 (microRNA 429): Spinal cord injury, sponge, cell injury(-);inflammatory response(-);apoptosis process(-);p38/MAPK signaling pathway(-);NF-kB signaling pathway(-); PMID 31309444
